Organism: Homo sapiens
Source: ChEA3 tissue library, upper GI
Content: genes co-expressed with the factor in samples of this tissue

Co-expressed genes (300):
PRPH, UCHL1, CHRNA3, SULT4A1, SCG3, ELAVL4, DCX, L1CAM, ANK2, TAGLN3, INA, GNG3, BEX1, ENO2, GAP43, CTTNBP2, MAP1B, CALM2, TMSB10, BUB3, MLLT11, TUBA1A, CRMP1, ELAVL3, STMN4,
TUBB2B, CLASP2, NOL4L, OLFM1, DPYSL3, ATP6V1G2, MAPT, FAIM2, DLL3, ASCL1, STMN2, DNAJC19P1, RP11-820I16.2, TMEM59L, AC073069.2, PABPC1P7, CHORDC2P, RTN3, RP11-1281K21.1, RP11-241F15.7, PABPC1P8, RAMP1, BEX2, PHOX2A, CHRNA7,
KNOP1P4, PAPOLB, TUBB3, GNAO1, ZPR1P1, FNBP1L, CALM1, NCOA7, NELL2, APC2, CD200, DLX5, BICD1, RTN1, SHISA4, SYT1, SEPTIN6, PTMA, CNTNAP2, HOXD3, CRABP1, CFAP20, TMEM255A, MAB21L1, SCG5,
APLP1, ADCYAP1, FAM163A, PNMA1, ATCAY, HMGB1P21, CNGB1, FMO6P, TUBB2A, RP11-75L1.2, KIDINS220, RPL21P132, RP13-395E19.4, KIF21A, DYNC1I2, PCSK1N, NOS1, KCNQ5, MAP2, CMTM2, SCG2, GAL, PTMAP1, VIP, VSTM2L,
DPYSL2, CHRNB4, RAB6B, ZPLD1, MAP6, DLX1, GPR22, SARAF, ST8SIA3, ARHGEF7, CCDC184, HAND2, DPYSL5, RIMS1, ACTL6B, TSPAN7, CRIP2, SEC14L1P1, OLFM2, DOCK10, NPY, NDRG4, TBX21, SOX4, HOXD4,
SLC10A4, NSG1, RTN4, RPL9P18, CAMKV, MARCKSL1, SGIP1, NICOL1, DSCAM, TBX3, ANTKMT, BRSK2, TM6SF2, NUDT11, SYT11, ETV1, VAMP2, CCDC61, KIF1A, FIMP1, ZMIZ1, CCDC112, KIF5A, RIIAD1, CHGB,
RPS4XP8, HRK, STMN1, TMEM35A, TTC9B, PLPP4, RGS11, CADM1, PPP2R2B, CHRNB3, BASP1, ATP1A3, CPLX2, RP11-329N22.2, RETREG2, SCN3A, CTNNA2, TTLL1, C12orf76, ARHGDIG, BEX4, TBCC, NOL4, RAPGEF6, H3-3A,
ASTN1, GABRR3, TMC3, CAMK2N1, SATB1, SLC36A4, DOC2B, PGBD5, RAB3C, KIAA1549, PODXL2, RET, PPP1R1A, RIMBP2, GABARAP, TMEM178A, CXXC4, CRTC1, SNAP25, JPH4, MIF, CLP1, BRSK1, INPP5J, CDH2,
ARG2, CLIP3, MAP1LC3A, RAB3A, TMEFF2, SRRM4, DRC5, CELF4, HEBP2, NNAT, SRP14, STXBP1, SEZ6L, KIF26A, APBB1, NRXN2, PCLO, RP11-1415C14.4, BRPF3, HDAC2, PCDHA12, NACAD, SLC5A7, CARTPT, GPR162,
CHN1, MARK2P4, CEND1, BSCL2, FGF13, SH3GL2, RUSC1, CFL1, XKR4, RNASEK-C17orf49, LRRN3, TCEAL7, KATNAL1, QDPR, KIF3C, CEP170, PKIA, MEGF11, MYT1L, CALCB, TCEAL5, MPP3, TCF4, CRACD, GRK3,
ATP6V1G1, ELOB, RIMS3, GRIA2, SRGAP3, NKAIN1, NREP, NECTIN3, ST8SIA2, SYN1, PIP4P2, PARD6A, RUNDC3B, C14orf132, NCAM1, MYEF2, SNRPN, RP3-422G23.4, BRAFP1, TRDMT1, PGM2L1, MAP7, PCDHA1, CDK5R1, AL121578.7,
MCRIP1, NGB, GNG2, CHD7, PIRT, DNER, DPYSL4, LIX1, OPTN, DLGAP2, KLRC1, FBXL16, MAPK8IP2, SYNGR3, CDH12, REEP2, RP11-261B23.2, LSAMP, SSBP3, PAK5, CATSPERQ, CAMTA1, RP11-429P3.2, PCDHA13, RP11-364B14.3

Transcription factor: PHOX2B (paired like homeobox 2B)
